GO0071356 cellular response to tumor necrosis factor
Mus musculus, miEAA, miRWalk GO mature

microRNAs (17):
- mmu-miR-103-3p
- mmu-miR-122-5p
- mmu-miR-124-3p
- mmu-miR-149-5p
- mmu-miR-15a-5p
- mmu-miR-181a-5p
- mmu-miR-195a-5p
- mmu-miR-199a-5p
- mmu-miR-19b-3p
- mmu-miR-301b-3p
- mmu-miR-324-3p
- mmu-miR-340-5p
- mmu-miR-34a-5p
- mmu-miR-449a-5p
- mmu-miR-7b-5p
- mmu-miR-9-5p
- mmu-miR-93-5p
